Compound: Torin2
Species: Homo sapiens
Database: DSigDB
Evidence: kinase inhibitor profiling, LINCS panel

Targets (15):
- CLK1 (CDC like kinase 1): 12.0% of control activity at 10uM
- CLK2 (CDC like kinase 2): 15.0% of control activity at 10uM
- CSF1R (colony stimulating factor 1 receptor): 2.4% of control activity at 10uM
- CSNK1E (casein kinase 1 epsilon): 2.7% of control activity at 10uM
- FLT3 (fms related receptor tyrosine kinase 3): 12.0% of control activity at 10uM; 11.0% of control activity at 10uM
- JAK1 (Janus kinase 1): 13.0% of control activity at 10uM
- MKNK2 (MAPK interacting serine/threonine kinase 2): 0.9% of control activity at 10uM
- MTOR (mechanistic target of rapamycin kinase): 4.6% of control activity at 10uM
- PI4KB (phosphatidylinositol 4-kinase beta): 1.7% of control activity at 10uM
- PIK3C2G (phosphatidylinositol-4-phosphate 3-kinase catalytic subunit type 2 gamma): 3.5% of control activity at 10uM
- PIK3CA (phosphatidylinositol-4,5-bisphosphate 3-kinase catalytic subunit alpha): 1.4% of control activity at 10uM; 0.0% of control activity at 10uM; 0.6% of control activity at 10uM; 0.4% of control activity at 10uM
- PIK3CB (phosphatidylinositol-4,5-bisphosphate 3-kinase catalytic subunit beta): 6.6% of control activity at 10uM
- PIK3CD (phosphatidylinositol-4,5-bisphosphate 3-kinase catalytic subunit delta): 14.0% of control activity at 10uM
- PIK3CG (phosphatidylinositol-4,5-bisphosphate 3-kinase catalytic subunit gamma): 0.2% of control activity at 10uM
- TYK2 (tyrosine kinase 2): 6.3% of control activity at 10uM
